Gene set: PMC6778369-12935 2019 979 MOESM2 ESM.xlsx-Sheet1-KDM3B Knock-Down Versus Scramble Control NB4
Species: Homo sapiens
Database: Enrichr library Rummagene signatures
Study: PMC6778369
Set type: gene sets mined from supplementary tables of open-access papers
Resource: https://rummagene.com/

Labelled down (734):
MMRN2, DOK2, SEC23A, ADM, RBFOX2, ABI3, FCGRT, GLTP, ROCK2, GLCE, SPP1, COTL1, SH3BGRL3, PLAU, GPR156, LHX6, DCAF17, SMN2, JMY, NCEH1, TNFRSF13C, AGRN, MAP4K1, ZNF385A, SIGLEC5,
GSDMD, NOMO2, EBF1, LAMC2, VSIR, H1-10, CD84, CDK6, NR2F1, KDM3B, RNASE2, DMXL1, WSB2, MICALL2, RUMY4, SYN1, OAS3, NR3C1, ITPR1, ZYG11A, CYTL1, NAPRT, ZNF595, ITGA4, BHLHE40,
SIGLEC11, RHBDD2, UGT8, PCED1B, NUMB, CES1P1, MAGEB4, MT2A, TBC1D4, GPR160, FAM110B, SYNPO2, ERP27, ACSS2, BAD, APOBEC3G, PFDN4, CX3CR1, FDFT1, SQLE, ABCB10, CMTM3, AMER1, CTNNB1, ANXA6,
CRACDL, MYCBP2, RUBCNL, SERPINA1, SLC28A3, ERLIN2, MOV10, CSF2RB, POLR1H, APOBEC3B, GPR157, SDHD, S100A16, LYST, TAF7, OBSCN, TRIM44, SLC4A7, LGALS3, TAGLN2, HERC2, SAMD4B, IL33R, CA9, ATP8B3,
IFI27L2, TMEM72, GGNBP2, MLLT11, HDC, FBP1, YWHAE, PYROXD2, PPARA, RFESD, SAMTOR, NBEAL1, SLC45A3, UNCX, NTN1, KIAA1958, FAM168A, KANK1, RNASE6, ARHGAP26, CA2, NOMO3, RUMY1, ZNF221, PRKCA,
BATF, ZNF732, ACYP1, RPRD1A, CSTA, ALOX5AP, ZNF274, CCDC167, SLAMF8, MMP9, SEMA4A, SOCS5, GFPT1, SYTL3, CSF2RA, PAQR8, GRIK3, ADGRB1, UGCG, STAP1, APBB1IP, VASH1, NFATC4, PROX2, PREP,
CREB5, ILDR2, GRB10, COL9A2, PLA2G2C, IFT22, SEMA3G, FABP6, COL2A1, CYTH4, FAM241A, EVI2A, RASGRP4, NAV3, ADAM11, ASH1L, RNF144A, ERLIN1, CKB, MDN1, USP53, EGR1, GNG4, ECI2, UPK3A,
KIAA1549, TNRC6B, LNPEP, MPP2, BMF, IDH1, STARD8, CAMSAP2, RASL11A, BCL2, PPARG, P2RY2, GON7, RBP4, PCNX2, SLC2A1, SLIT1, FGR, ZNF117, IFI27, TMEM273, METRN, MAP3K3, BLVRA, SAMD9L,
DEFA5, SCRIB, PTPRG, ZNF852, NCF2, STING1, RPAP2, DDN, FHAD1, CNR2, INHBE, NRARP, CYFIP2, CD37, ADAM10, IKZF3, GATA1, MAP7, NEU3, ITGA2B, RSBN1, PPFIBP1, NKD1, EGLN1, CYP1A1,
STARD4, IL5RA, CFAP184, LACC1, SIX5, S100B, PLCB2, PHACTR3, TNFRSF10B, IRF1, B2M, FFAR4, HAGHL, FANCC, STC2, NFE2L3, JAML, PYHIN1, TMEM92, SLC29A2, SYT11, PCYOX1, IDS, LGALS9C, POPDC3,
OSBPL11, CYFIP1, ARVCF, FRY, GPR84, KIFC1, DIAPH3, NYNRIN, E2F5, UBALD2, PXN, AK4, STXBP6, TIMP1, MELK, DES, CARS1, IL2RG, SYNRG, GPSM3, LSM14A, BCL3, DNAAF9, MILR1, TMPRSS4,
TGM5, PODXL2, CAPG, GRID1, NUCKS1, WDFY3, DAG1, SFMBT2, RERE, PLXNA1, ATF6B, DNASE2, HTRA3, CRYL1, ANKRD22, PM20D2, DAZAP2, XBP1, SYNJ2, SOCS2, DOCK10, FKBP14, MSMO1, SFT2D3, HOXA5,
ARL6, CEP170, TSPOAP1, CYSTM1, HOMEZ, MIDN, LONRF1, ARHGAP25, FASN, FMNL2, ARHGAP12, GNG2, CD53, PLIN2, ATP1A2, RGS1, NDRG2, IFITM3, FYN, IRAK3, CCNE1, AHNAK, MACF1, LMO2, RAB6B,
SLC16A7, ACTN2, RAPGEF3, DENR, MYB, IPCEF1, CYRIA, LGALS3BP, PIP4K2B, BFAR, SBF2, MZB1, ANPEP, SEMG1, CMPK2, NR1I2, VIT, PDE3A, PRDM8, PIK3R6, ZBTB16, S100A6, ADARB1, MXI1, CCNG2,
ITGB7, LMLN, RHEB, ASAP2, BACH1, CYBB, LENG8, SCAMP5, ADGRG6, LRP12, LRTM3, B4GALT2, TLR4, GPR132, ZRANB3, IL18RAP, APOBEC3D, PLXNB2, LPIN1, CD33, FCN1, WAS, NEURL1B, DRAM1, NMNAT2,
SORL1, SLC44A2, BCL2A1, TET1, SETD7, TNFSF10, MCTP2, LRP11, ANKS1A, EPB41L3, MEF2D, CCDC169, KLF15, CRACD, SLA2, TEX2, SATB1, CASS4, APOBEC3H, FCN2, STAT3, PRF1, MNDA, MYPOP, LGALS9B,
ANKRD12, MDH1B, SIGLEC14, ADD2, ZNF728, DBT, HSPA4L, SIGLEC10, FGD3, CDKL5, PKIG, VAV3, FOXN3, H6PD, GSAP, FRG1, CAMK1, SEMG2, RASSF3, CHST4, RAB27B, PAM, COL23A1, JARID2, WNT10B,
IQCE, UHMK1, IL13RA1, KDM7A, PAX6, SMN1, DYNC2H1, PTAFR, CHST12, HAVCR2, PTGS1, CARNMT1, CRELD1, ADGRE1, RNASE3, PHEX, HIVEP2, TGFB2, PDIK1L, MS4A6E, MYO1B, FLT4, TRIM71, SERPINB10, SPTBN1,
MT1X, NOMO1, HMGCS1, SDC2, ATP13A3, GLCCI1, CAMK1D, ZFHX3, KLF9, PIM1, ACOT11, CD48, TSPAN3, KYNU, NCF1B, ZNF726, NCF1, NAP1L4, CLEC12A, AIF1L, SLC15A3, MINDY2, RNF141, DUSP6, TNFRSF10C,
INSIG1, CCL2, DNAJC6, NFAT5, HDAC9, STX17, TPH1, CDK15, HUNK, NOS3, SIGLEC16, TREML2, SPOPL, BNIP3, F3, ZNF551, ARHGEF17, DNAJB5, LPAR5, TGIF1, PERP, LGALS9, VPS36, PRR11, IFI27L1,
HRAS, CD36, HES1, ZEB1, CMTM4, FCER1G, UBXN11, VLDLR, RUMY2, ZNF280C, ACOT13, FGFRL1, MAN2A1, MTUS1, TIFA, NBDY, COL15A1, MED13L, HDAC4, PCDHGA6, NPEPL1, UBA7, DHRS9, ABCA13, C2CD2,
TMEM158, GALNT3, NEDD4L, ANTXR2, S100A4, STMN3, SLC19A2, MRGPRF, TRAM2, IGFBP7, RAB7B, DPYD, LDLRAD3, BAG2, NLRC4, RBM47, ST8SIA4, NCAPH, SIGLEC6, FNDC3B, GAPT, MAGEB1, BAZ2B, ENTPD1, PAN3,
SLC39A6, TMC8, CLDN12, TERT, PSTPIP1, ACSM3, GLIPR2, LATS2, MPO, NCF1C, TNFRSF10D, CLEC5A, PNRC1, HELB, CCDC88B, TMEM184C, LDLR, UBTD2, RAB3C, FAM111A, RHOH, LPAR4, GCLM, PTPRS, LGR4,
GPR174, RBPJ, CA8, ADORA3, DENND1C, ABHD17C, ASAP1, INKA2, KDM5B, UBE2L6, CACNB1, ZNF708, TYROBP, ZNF716, RUMY3, PLA2G3, JUND, ABCC1, DVL1P1, PNMT, PDE4B, ITPK1, CRIPT, IFT57, MYO10,
SIX4, PBXIP1, NKG7, LDHA, LPL, EPX, MAGEB2, COG5, CD52, FBN2, GTPBP6, PURB, IL18R1, MRPL45, IFITM2, IRF8, PXK, PSEN2, KLF6, LPXN, THSD7A, RIN1, PSMB3, RETN, ROPN1L,
ITGA6, CCDC80, USP33, TNFRSF10A, SEMA3F, SEL1L3, GNB5, SPRED1, AK4P3, TXNDC2, HMGA2, FGFBP3, ARL3, ANKZF1, IRS2, DENND5B, HBEGF, TRIB2, TRANK1, EVI5, CD44, SKIL, TNFAIP3, FAM174A, HOXA13,
TRAF5, SNCG, ZNF718, C3AR1, THBS1, DDX60, SNN, ERMN, DHRS11, PLXNB1, CALM3, ITGAD, MAP3K15, MS4A6A, ADCY3, PITPNC1, CDKN2D, REL, NANOS1, TAF9B, PEAK1, ADTRP, PCGF6, OSM, CD101,
SLC39A10, KREMEN2, YPEL2, MXD3, IRX3, SLC7A2, MAPT, KLF3, CES1, ABCA2, PIK3R5, APOBEC3F, TGFBR2, NEGR1, PGAP3, PHKA1, ZNF629, PLD4, ICA1L, CASP1, PLEKHO1, DVL1, ALCAM, HSPG2, ABTB2,
PRAM1, CXXC5, SLCO5A1, CDK18, PLB1, ITGAM, TMEM150A, ZNF90, SESN3, NUDT8, ZKSCAN7, ZNF490, FLT3, CLEC4E, PADI4, DGKH, PARP9, ZNF284, SLC38A1, FGFR4, HOMER1, HMGCR, LRIF1, NINJ1, MEGF9,
ZC3HAV1L, HSD17B11, CTTN, SMARCD3, JPH2, CELSR1, ZNF367, FOXO1, MDC1
